microRNA set: GO0009925 basal plasma membrane
Species: Mus musculus
Database: miEAA, miRWalk GO mature

microRNAs (19):
mmu-let-7b-5p, mmu-miR-103-3p, mmu-miR-107-3p, mmu-miR-124-3p, mmu-miR-149-5p, mmu-miR-15a-5p, mmu-miR-17-5p, mmu-miR-181a-5p, mmu-miR-19b-3p, mmu-miR-24-3p, mmu-miR-26a-5p, mmu-miR-297a-5p, mmu-miR-301b-3p, mmu-miR-340-5p, mmu-miR-370-3p, mmu-miR-449a-5p, mmu-miR-541-5p, mmu-miR-9-5p, mmu-miR-96-5p
